Gene list: Gastrointestinal Polyps
Species: Homo sapiens
Database: Harmonizome dataset DisGeNET Gene-Phenotype Associations
Link: https://www.disgenet.org/browser/0/1/0/C0744333
Set type: phenotype
Association: gene-phenotype associations curated from genetic association studies
Measurement: genetic association by data aggregation from genome-wide association and other genetic association studies

Genes (7):
- APC (APC regulator of Wnt signaling pathway)
- BRAF (B-Raf proto-oncogene, serine/threonine kinase)
- CEACAM5 (CEA cell adhesion molecule 5)
- CTNNB1 (catenin beta 1)
- PTEN (phosphatase and tensin homolog)
- SMAD4 (SMAD family member 4)
- STK11 (serine/threonine kinase 11)
